Chronic eosinophilic leukemia
Homo sapiens, Orphanet rare diseases and associated genes

A rare myeloproliferative neoplasm characterized by a clonal proliferation of eosinophilic precursors with persistent increase of eosinophils in peripheral blood and bone marrow, accompanied by increased blasts (<20%) or clonal cytogenetic or molecular genetic abnormalities. Cases with BCR-ABL1, PCM1-JAK2, ETV6-JAK2, or BCR-JAK2 fusion, or rearrangement of PDGFRA, PDGFRB, or FGFR1, are not included in this entity. Infiltration of the liver and spleen, as well as a variety of other organs, is typical. Patients may present with constitutional symptoms and signs and symptoms of organ involvement, such as endomyocardial fibrosis, peripheral neuropathy, central nervous system manifestations, respiratory symptoms, or rheumatological findings. Acute transformation is common.

Identifier: ORPHA:168940
Parent terms: is a Myeloproliferative neoplasm; is a Pediatric myeloid cancer

Associated genes (2):
- FIP1L1 (factor interacting with PAPOLA and CPSF1): part of a fusion gene, PMID:24764730 PMID:22523564 PMID:17988989
- PDGFRA (platelet derived growth factor receptor alpha): part of a fusion gene, PMID:24764730 PMID:22523564 PMID:17988989
